NFE2L3 (NFE2 like bZIP transcription factor 3)
Homo sapiens, ChEA3 tissue library, liver

Content: genes co-expressed with the factor in samples of this tissue

Co-expressed genes (300):
PTTG1IP, ZDHHC13, DNAJC10, MYEF2, CDC50A, IGF2BP3, SYNJ2, SLC35F2, SMURF2, UBA6, CAPN2, DLG1, HERC4, MYOF, GULP1, FRMD5, CDCP1, IGKV1OR-2, SLC25A36, MECOM, GLS, ZNF93, ATP2C1, MGARP, CCDC190,
ADAM9, ERMP1, SPAG9, INSYN2B, COL13A1, SPACDR, RP11-57K17.1, CRIM1, SLC7A11, KPNA4, SPATS2, CACNA2D1, PFKP, PPP4R1, MACF1, CLIP4, ADAM17, ZFP28, ENTPD4, SLC9A7, ADAM10, IGF2BP2, TUBB6, EXOC1, POLR2B,
G3BP2, PIK3C2A, TNFRSF10B, GNAI3, RP11-331F4.4, MYO5A, RELL1, RAB3GAP1, ARSJ, MFN1, FRMPD4, BMAL2, CAV1, WDFY1, KIFBP, SPIRE1, EEF1A1, PTX3, HOOK3, RP11-203P23.2, COG5, HTR1B, PROCR, LAMC1, RP11-460B17.1,
ELAPOR2, SGTB, DDHD2, RBMS2, CEP170, TCP1, STT3A, DPY19L3, NCKAP1, SINHCAF, FBLIM1, COPB2, SCRN1, CAVIN1, RRM2B, MCAM, TRIM37, VCP, EHD4, ZNF702P, CDK17, GUCA1A, OR2BH1P, PHTF1, PLEKHA8,
PVR, PRB3, DCHS1, SEC31A, USP46, SLC9A6, CRYBG3, UBE2Q2, CCNJ, DHX15, RCBTB1, KLC1, IFNE, SNTB2, ESM1, ANKIB1, HSP90B1, PTPN14, DBN1, KLHL7, SPART, NSMAF, TRPC1, GOLGA3, PLAT,
ARHGAP29, IGKV1OR-3, AXL, ZNF355P, TLCD5, FAR1, ZNF614, LUZP1, ANKRD50, LRCH2, PNMA2, SLC7A6, FKBP14, HYCC1, CTNNA1, DHX32, HSPA8, DCBLD1, SNX25, PPP2R3A, RP11-382A20.3, MTMR9, ZDBF2, DESI2, PDP1,
SPINT1, SPTLC2, SLC4A7, COPB1, MOSPD1, CLSTN1, PLEKHB2, PLOD2, EXT2, PCDH10, HNRNPA1P27, HNRNPC, RYK, TMEM87B, RP11-460N11.2, FLNB, ASXL1, ARHGAP24, NRAS, UHRF2, BTAF1, NAP1L4P1, TNPO1, LAMA4, CTBP2,
MYH9, TRIP12, GPBP1, STX3, LEMD3, CLDN11, ENC1, RCN2, POFUT4, EXOC6B, SMS, RALGAPB, APLP2, COL4A5, GPR161, PDIA6, CAND1, EPB41L3, ZRANB3, APLN, WWC2, P3H3, PTK2, ANKRD1, TRPC4,
ARCN1, C1orf116, BTBD10, PRKCI, NT5C2, S100A13, CHD2, R3HDM2P1, MED17, ECE1, TMEM65, TCEAL9, LHFPL2, USP25, AFAP1, MYO9A, WDR11, DYNC1LI2, KIF5B, MEX3C, SAMD8, GTF2IP4, DDX3X, PLEKHG2, TMEM51,
ESRP1, GOLM1, KCNAB1, EFEMP1, DDX50, ATP2A2, NLGN1, HSPD1P16, CKAP4, STK39, ZSCAN12P1, ATP8B2, ZNF28, STT3B, RGS17, FAR2, TNFRSF10D, ACLY, ARHGEF10, FXR1, SLC25A24, EPHB2, ABR, ANKRD13A, DOCK1,
RP11-295P22.2, MB21D2, SLFN11, RAVER2, BTBD7, PPP6R3, EPG5, C10orf88, ZNF841, TRIO, AP005901.1, VEZT, OSBPL3, MAGED1, MYO3A, ZDHHC21, NRIP3, NPIPB9, GLG1, PGM3, FNDC3CP, SACS, RARB, PDIA3, DDOST,
PAPOLA, LLGL1, WDR1, MIER3, FAM174B, STARD4, GSDMC, PCYT1A, HSPA5, ZNF432, RCOR1, PPM1F, PDIA4, CALU, AFP, HIF1A, CH17-296N19.1, POGLUT3, DENND5A, ZFYVE9, YEATS2, PLCB3, ZNF165, RAB23, HHIP
